Compound: QUERCETAGETIN
Species: Homo sapiens
Database: Probes & Drugs

Targets (8):
- AMY1A (amylase alpha 1A): biochemical pActivity 4.99
- AURKB (aurora kinase B): biochemical pActivity 5.58
- CD38 (CD38 molecule): biochemical pActivity 4.31
- MAPK8 (mitogen-activated protein kinase 8): biochemical pActivity 5.34
- PIM1 (Pim-1 proto-oncogene, serine/threonine kinase): biochemical pActivity 6.47
- PIM2 (Pim-2 proto-oncogene, serine/threonine kinase): biochemical pActivity 5.46
- REP: biochemical pActivity 5.91
- SYN1 (synapsin I): biochemical pActivity 6.82
